Organism: Bos taurus
Source: Gene Ontology annotations
Aspect: biological process
Evidence codes: IBA biological aspect of ancestor

Genes annotated directly (1):
- HDHD5 (haloacid dehalogenase like hydrolase domain containing 5): involved in, IBA

Further genes annotated to more specific terms (113):
INPP4A, PISD, AGPAT1, CDIPT, PLCG2, CWH43, PIGB, PGS1, PIGA, PIP5K1C, LPCAT2, DPM1, DGKA, APOA2, CDS1, ATG14, PGAP3, ITPKB, PIGM, IP6K2, PITPNC1, PIK3CG, DGKQ, PIGV, PIK3CB,
LIPH, VAC14, LOC100297709, ITPKC, FIG4, LPCAT3, PIGK, PIGL, PEMT, PIGW, PIP4K2A, PIK3C3, DGKZ, PIK3CA, IMPA1, CHKB, PI4KB, PCYT1B, HYCC2, PCYT2, PIGZ, PIGN, MTMR3, ABHD4, PLD2,
PIGU, ABHD5, CHPT1, ETNK2, PGAP4, SELENOI, GPAM, CHKA, MTMR4, GPAT4, PIGX, PIP5KL1, G1K1P6, LIPI, PNPLA3, MPPE1, PIGY, ALOX15, DGKK, UVRAG, PIGG, PI4K2B, DGKG, PCYT1A, MBOAT7,
PI4K2A, DPM2, CDS2, ETNK1, PIK3R1, HYCC1, E1B8W6, PIGQ, DGKI, PIGH, PGAP2, APOA1, PIGS, PIGC, PIGF, PIP4K2C, IMPA2, ARV1, AGPAT4, PTDSS2, PTDSS1, PLD1, AGPAT2, CEPT1, PIK3C2G,
PI4KA, A0A3Q1MBJ2, PIP4K2B, INPP4B, DGKE, ABHD8, PIK3C2A, DGKD, PIP5K1A, PIK3C2B, PIK3CD, PIGO, TAMM41

GO term: glycerophospholipid biosynthetic process
The chemical reactions and pathways resulting in the formation of glycerophospholipids, any derivative of glycerophosphate that contains at least one O-acyl, O-alkyl, or O-alkenyl group attached to the glycerol residue.
Identifier: GO:0046474
Synonyms: glycerophospholipid anabolism; glycerophospholipid biosynthesis; glycerophospholipid formation; glycerophospholipid synthesis; phosphoglyceride biosynthesis; phosphoglyceride biosynthetic process
Parent terms: is a glycerophospholipid metabolic process; is a phospholipid biosynthetic process; is a glycerolipid biosynthetic process
Child terms with annotated genes: GPI anchor biosynthetic process (30); phosphatidylethanolamine biosynthetic process (9); phosphatidic acid biosynthetic process (20); phosphatidylglycerol biosynthetic process (3); phosphatidylcholine biosynthetic process (10); phosphatidylserine biosynthetic process (2); phosphatidylinositol biosynthetic process (8); platelet activating factor biosynthetic process (1); CDP-diacylglycerol biosynthetic process (7); phosphatidylinositol phosphate biosynthetic process (32)
